Membranoproliferative Glomerulonephritis, Type III
Homo sapiens, DisGeNET, all sources

UMLS: C1720821
Class: Disease or Syndrome

Score 0.3 or more (6):
CFH, ALB, C1QA, PON1, DGKE, TSLP
